Phenotype: decreased mating efficiency (part 2 of 2)
Species: Schizosaccharomyces pombe
Database: PomBase single-locus phenotype annotations
Description: A biological process phenotype in which the observed mating efficiency, as determined by counting zygotes, asci, and sometimes spores, is lower than normal.
Identifier: FYPO:0000708
Synonyms: reduced mating efficiency
Parent terms: is a cell population phenotype; is a abnormal phenotype
Child terms with annotated genes: decreased mating efficiency in h- cells (1); decreased mating efficiency during stationary phase (1); decreased mating efficiency during nitrogen starvation (2)

Genes whose perturbation gives this phenotype, continued:
- dus3: dus3delta (deletion, microscopy) PMID:28410370; dus3delta (deletion, cell growth assay) PMID:34798057
- nts1: nts1delta (deletion, microscopy) PMID:28410370
- abc2: abc2delta (deletion, microscopy) PMID:28410370
- ras1: ras1-val17 (amino_acid_mutation, Not assayed or wild type, cell growth assay) PMID:2107403; ras1-val17 (amino_acid_mutation, Not assayed or wild type, Other) PMID:24147005; ras1-Q66L (amino_acid_mutation, Not assayed or wild type, cell growth assay) PMID:2107403; 4 more
- abc4: abc4delta (deletion, microscopy) PMID:28410370
- bag101: bag101delta (deletion, microscopy) PMID:28410370
- rsm1: rsm1delta (deletion, high throughput nucleotide sequencing assay) PMID:23950735
- inv1: inv1delta (deletion, microscopy) PMID:28410370
- ker1: ker1delta (deletion, high throughput nucleotide sequencing assay) PMID:23950735
- trk2: trk2delta (deletion, microscopy) PMID:28410370
- rps601: rps601delta (deletion, microscopy) PMID:39705284
- get4: get4delta (deletion, microscopy) PMID:28410370
- nbr1: nbr1delta (deletion, microscopy) PMID:28410370
- SPOM_SPAC2E12.03C: SPAC2E12.03cdelta (deletion, microscopy) PMID:28410370
- neo1: neo1delta (deletion, microscopy) PMID:28410370
- htr12 (serine protease): htr12delta (deletion, microscopy) PMID:28410370
- ash2: ash2delta (deletion, cell growth assay) PMID:25252312
- tea2: tea2delta (deletion, high throughput nucleotide sequencing assay) PMID:23950735
- rhp26: rhp26delta (deletion, microscopy) PMID:28410370
- vps5: vps5delta (deletion, microscopy) PMID:28410370; vps5delta (deletion, high throughput nucleotide sequencing assay) PMID:23950735
- mug73: mug73delta (deletion, microscopy) PMID:28410370
- sce3: sce3delta (deletion, sexual sporulation assay) PMID:25375137
- cgs2: cgs2delta (deletion, cell growth assay) PMID:1318497; cgs2delta (deletion, cell growth assay) PMID:15166138
- mub1: mub1delta (deletion, high throughput nucleotide sequencing assay) PMID:23950735
- mkt1: mkt1delta (deletion, microscopy) PMID:28410370
- SPOM_SPBC2A9.02: SPBC2A9.02delta (deletion, microscopy) PMID:28410370
- atg8: atg8delta (deletion, microscopy) PMID:17295836
- msh3 (DNA mismatch repair protein): msh3delta (deletion, microscopy) PMID:28410370
- sin1: sin1delta (deletion, microscopy) PMID:19417002
- mcl1: mcl1delta (deletion, microscopy) PMID:28410370
- meu32: meu32delta (deletion, microscopy) PMID:28410370
- elc1: elc1delta (deletion, microscopy) PMID:28410370
- SPOM_SPCC663.08C: SPCC663.08cdelta (deletion, microscopy) PMID:28410370
- gcn3 (translation initiation factor eIF2B alpha subunit Gcn3): gcn3delta (deletion, microscopy) PMID:28410370
- xap5: xap5delta (deletion, microscopy) PMID:28410370
- clr4: clr4delta (deletion, high throughput nucleotide sequencing assay) PMID:23950735
- SPOM_SPBC2A9.03: SPBC2A9.03delta (deletion, microscopy) PMID:28410370
- SPOM_SPBC56F2.05C: SPBC56F2.05cdelta (deletion, microscopy) PMID:28410370
- sds23: sds23delta (deletion, high throughput nucleotide sequencing assay) PMID:23950735
- SPOM_SPCC162.02C: SPCC162.02cdelta (deletion, microscopy) PMID:28410370
- usp102: usp102delta (deletion, high throughput nucleotide sequencing assay) PMID:23950735; usp102delta (deletion, sexual sporulation assay) PMID:25375137
- spk1: spk1delta (deletion, high throughput nucleotide sequencing assay) PMID:23950735; spk1+ (wild_type, Overexpression, microscopy) PMID:8413241
- nup40: nup40delta (deletion, microscopy) PMID:28410370
- cem1: cem1delta (deletion, high throughput nucleotide sequencing assay) PMID:23950735
- byr1: byr1delta (deletion, high throughput nucleotide sequencing assay) PMID:23950735
- mkh1 (MEK kinase (MEKK) Mkh1): mkh1delta (deletion, cell growth assay) PMID:9199286
- fus1: fus1-TR1,TR2delta (other, Not assayed or wild type, cell growth assay) PMID:7791776
- rpl1102: rpl1102delta (deletion, high throughput nucleotide sequencing assay) PMID:23950735
- med20: med20delta (deletion, high throughput nucleotide sequencing assay) PMID:23950735
- amk2: amk2delta (deletion, Other) PMID:22375066
- tor2: tor2-s69 (unknown, Not assayed or wild type, microscopy) PMID:24741065; tor2-Y1986C (amino_acid_mutation, Not assayed or wild type, cell growth assay) PMID:17360675; tor2-E2221K (amino_acid_mutation, Not assayed or wild type, cell growth assay) PMID:17360675; 7 more
- csc4: csc4delta (deletion, microscopy) PMID:28410370
- sod1: sod1delta (deletion, cell growth assay) PMID:28572514; sod1-H64A (amino_acid_mutation, Not assayed or wild type, cell growth assay) PMID:28572514
- nup184: nup184delta (deletion, microscopy) PMID:28410370
- exg2: exg2delta (deletion, microscopy) PMID:28410370
- SPOM_SPBC20F10.03: SPBC20F10.03delta (deletion, microscopy) PMID:28410370
- rhp6: rhp6delta (deletion, microscopy) PMID:28410370; rhp6delta (deletion, cell growth assay) PMID:35908934; rhp6-788 (unknown, Not assayed or wild type, cell growth assay) PMID:10224243; 1 more
- alx1: alx1delta (deletion, microscopy) PMID:28410370
- bcs1: bcs1delta (deletion, high throughput nucleotide sequencing assay) PMID:23950735
- dfg501: dfg501delta (deletion, microscopy) PMID:28410370
- nda2: nda2-noD (amino_acid_mutation, Not assayed or wild type, microscopy) PMID:34798057
- atg1803: atg1803delta (deletion, high throughput nucleotide sequencing assay) PMID:23950735
- atg9: atg9delta (deletion, microscopy) PMID:28410370; atg9delta (deletion, high throughput nucleotide sequencing assay) PMID:23950735
- ppr6: ppr6delta (deletion, high throughput nucleotide sequencing assay) PMID:23950735
- ste24 (zinc metalloprotease Ste24): ste24delta (deletion, microscopy) PMID:28410370
- ste4: ste4delta (deletion, high throughput nucleotide sequencing assay) PMID:23950735; ste4-deltaC-terminus (partial_amino_acid_deletion, Not assayed or wild type, cell growth assay) PMID:8816472
- spt7: spt7delta (deletion, high throughput nucleotide sequencing assay) PMID:23950735
- spg4: spg4delta (deletion, microscopy) PMID:28410370
- uve1: uve1delta (deletion, microscopy) PMID:28410370
- aah3: aah3delta (deletion, high throughput nucleotide sequencing assay) PMID:23950735
- fsc1: fsc1delta (deletion, high throughput nucleotide sequencing assay) PMID:23950735
- wat1: wat1delta (deletion, microscopy) PMID:29699848; wat1-17 (amino_acid_mutation, Not assayed or wild type, Other) PMID:29699848; pop3-S116A (amino_acid_mutation, Not assayed or wild type, Other) PMID:29699848
- SPOM_SPACUNK4.17: SPACUNK4.17delta (deletion, microscopy) PMID:28410370
- cgs1: cgs1delta (deletion, high throughput nucleotide sequencing assay) PMID:23950735; cgs1delta (deletion, cell growth assay) PMID:15166138; cgs1-10 (nucleotide_mutation, Not assayed or wild type, microscopy) PMID:15189983; 1 more
- shf1: shf1delta (deletion, high throughput nucleotide sequencing assay) PMID:23950735; shf1delta (deletion, cell growth assay) PMID:35908934
- ure2: ure2delta (deletion, microscopy) PMID:28410370
- brl2 (histone H2B-K119 ubiquitin ligase complex (HULC) subunit, ubiquitin-protein ligase E3 Brl2): brl2delta (deletion, cell growth assay) PMID:35908934
- sal3: sal3delta (deletion, high throughput nucleotide sequencing assay) PMID:23950735
- SPOM_SPBPB2B2.05: SPBPB2B2.05delta (deletion, microscopy) PMID:28410370
- SPOM_SPBC3B8.08: SPBC3B8.08delta (deletion, microscopy) PMID:28410370
- zfs1: zfs1delta (deletion, sexual sporulation assay) PMID:25375137; zfs1delta (deletion, cell growth assay) PMID:9133664; zfs1delta (deletion, microscopy) PMID:8534915; 2 more
- erv2: erv2delta (deletion, microscopy) PMID:28410370
- fal1: fal1delta (deletion, microscopy) PMID:28410370; fal1delta (deletion, high throughput nucleotide sequencing assay) PMID:23950735
- ndk1: ndk1-dn (amino_acid_mutation, Overexpression, cell growth assay) PMID:7499258
- hrb1: hrb1delta (deletion, sexual sporulation assay) PMID:25375137
- amf1: amf1delta (deletion, microscopy) PMID:28410370
- rev7: rev7delta (deletion, microscopy) PMID:28410370
- erf2: erf2delta (deletion, high throughput nucleotide sequencing assay) PMID:23950735
- SPOM_SPBC1652.02: SPBC1652.02delta (deletion, microscopy) PMID:28410370
- dmc1 (RecA family recombinase DMC1): dmc1delta (deletion, microscopy) PMID:28410370
- tup11: tup11delta (deletion, microscopy) PMID:28410370
- mug184 (protein mug184): mug184delta (deletion, microscopy) PMID:28410370
- tlg2 (SNARE protein Tlg2): tlg2delta (deletion, microscopy) PMID:28410370
- SPOM_SPAC1296.01C (phosphoacetylglucosamine mutase): SPAC1296.01cdelta (deletion, microscopy) PMID:28410370
- lem2: lem2delta (deletion, microscopy) PMID:28410370
- ppk29: ppk29delta (deletion, microscopy) PMID:28410370
- epe1: epe1delta (deletion, microscopy) PMID:28410370; epe1delta (deletion, high throughput nucleotide sequencing assay) PMID:23950735
- SPOM_SPBC1709.16C: SPBC1709.16cdelta (deletion, microscopy) PMID:28410370
- rhn1: rhn1delta (deletion, cell growth assay) PMID:22912768
- ies6 (Ino80 complex subunit Les6): ies6delta (deletion, high throughput nucleotide sequencing assay) PMID:23950735
- mss1: mss1delta (deletion, microscopy) PMID:28410370
- coq8: coq8delta (deletion, high throughput nucleotide sequencing assay) PMID:23950735
- otg3: otg3delta (deletion, microscopy) PMID:28410370
- atg1: atg1delta (deletion, microscopy) PMID:17295836; atg1-K43A (amino_acid_mutation, Not assayed or wild type, Other) PMID:17295836
- coq9: coq9delta (deletion, high throughput nucleotide sequencing assay) PMID:23950735
- eca39: eca39delta (deletion, high throughput nucleotide sequencing assay) PMID:23950735
- pac1 (double-strand-specific ribonuclease Pac1): pac1+ (wild_type, Overexpression, cell growth assay) PMID:2205842; pac1+ (wild_type, Overexpression, cell growth assay) PMID:1989884; pac1+ (wild_type, Overexpression, microscopy) PMID:7616961
- wos2 (p23 chaperone protein wos2): wos2delta (deletion, microscopy) PMID:28410370
- dre4: dre4delta (deletion, high throughput nucleotide sequencing assay) PMID:23950735
- scd1: scd1+ (wild_type, Overexpression, Other) PMID:24147005; scd1delta (deletion, microscopy) PMID:28410370
- saf5: saf5delta (deletion, microscopy) PMID:28410370
- dgc1: dgc1delta (deletion, microscopy) PMID:28410370
- cip1: cip1delta (deletion, high throughput nucleotide sequencing assay) PMID:23950735
- cph1: cph1delta (deletion, high throughput nucleotide sequencing assay) PMID:23950735
- lnp1: lnp1delta (deletion, microscopy) PMID:28410370
- mrc1: mrc1delta (deletion, microscopy) PMID:28410370
- gih35: gih35delta (deletion, microscopy) PMID:28410370
- atg13: atg13delta (deletion, high throughput nucleotide sequencing assay) PMID:23950735; atg13delta (deletion, microscopy) PMID:17295836
- ubp2: ubp2delta (deletion, microscopy) PMID:28410370
- SPOM_SPAC4G8.04: SPAC4G8.04delta (deletion, microscopy) PMID:28410370
- wwm2 (protein wwm2): wwm2delta (deletion, microscopy) PMID:28410370
- cig2: cig2delta (deletion, high throughput nucleotide sequencing assay) PMID:23950735
- rav1: rav1delta (deletion, microscopy) PMID:28410370; rav1delta (deletion, high throughput nucleotide sequencing assay) PMID:23950735
- SPOM_SPBC947.06C: SPBC947.06cdelta (deletion, microscopy) PMID:28410370
- atg14: atg14delta (deletion, high throughput nucleotide sequencing assay) PMID:23950735
- ecm29: ecm29delta (deletion, microscopy) PMID:28410370
- dni2: dni2-TMD3sL (amino_acid_mutation, Not assayed or wild type, microscopy) PMID:29134248; dni2-deltaCT (partial_amino_acid_deletion, Not assayed or wild type, microscopy) PMID:29134248; dni2-C74SC85S (amino_acid_mutation, Not assayed or wild type, microscopy) PMID:29134248; 4 more
- sst4: sst4delta (deletion, microscopy) PMID:28410370
- dhm1: dhm1delta (deletion, microscopy) PMID:28410370
- fkh2: fkh2-S321A (amino_acid_mutation, Not assayed or wild type, microscopy) PMID:28041796
- SPOM_SPAC27E2.11C: SPAC27E2.11cdelta (deletion, high throughput nucleotide sequencing assay) PMID:23950735
- spt8: spt8delta (deletion, high throughput nucleotide sequencing assay) PMID:23950735
- pub3: pub3delta (deletion, microscopy) PMID:28410370
- mti2: mti2delta (deletion, microscopy) PMID:28410370
- nrm1: nrm1delta (deletion, high throughput nucleotide sequencing assay) PMID:23950735
- lys3: lys3delta (deletion, microscopy) PMID:28410370
- coq11: coq11delta (deletion, high throughput nucleotide sequencing assay) PMID:23950735
- SPOM_SPAC607.07C: SPAC607.07cdelta (deletion, microscopy) PMID:28410370
- yox1: yox1delta (deletion, high throughput nucleotide sequencing assay) PMID:23950735
- ure4: ure4delta (deletion, microscopy) PMID:28410370
- paf1: paf1delta (deletion, high throughput nucleotide sequencing assay) PMID:23950735
- atp10: atp10delta (deletion, microscopy) PMID:28410370; atp10delta (deletion, high throughput nucleotide sequencing assay) PMID:23950735
- nat2: nat2delta (deletion, high throughput nucleotide sequencing assay) PMID:23950735
- mam1: mam1delta (deletion, microscopy) PMID:28410370
- cdc42: cdc42-i1-A210G (nucleotide_mutation, Knockdown, microscopy) PMID:41855172; cdc42-T17N (amino_acid_mutation, Overexpression, cell growth assay) PMID:8846783; cdc42-(D122-P136)delta (partial_amino_acid_deletion, Not assayed or wild type, Other) PMID:41855172; 5 more
- snp27: snp27delta (deletion, microscopy) PMID:28410370
- pxl1: pxl1delta (deletion, microscopy) PMID:28410370
- wis4: wis4delta (deletion, microscopy) PMID:9450957
- pal2: pal2delta (deletion, microscopy) PMID:28410370
- ppr2: ppr2delta (deletion, high throughput nucleotide sequencing assay) PMID:23950735
- urg2 (uracil phosphoribosyltransferase): urg2delta (deletion, microscopy) PMID:28410370
- SPOM_SPAC30D11.02C: SPAC30D11.02cdelta (deletion, microscopy) PMID:28410370
- iws1: iws1delta (deletion, high throughput nucleotide sequencing assay) PMID:23950735
- ryh1: ryh1delta (deletion, microscopy) PMID:28410370
- prz1 (calcineurin-responsive transcription factor Prz1): prz1delta (deletion, microscopy) PMID:28410370; prz1delta (deletion, high throughput nucleotide sequencing assay) PMID:23950735
- vrp1: vrp1delta (deletion, microscopy) PMID:28410370
- rcd1: rcd1delta (deletion, microscopy) PMID:9447985
- urg3: urg3delta (deletion, microscopy) PMID:28410370
- map4: map4delta (deletion, cell growth assay) PMID:16857197
- fml1: fml1delta (deletion, cell growth assay) PMID:41873186
- mim1: mim1delta (deletion, high throughput nucleotide sequencing assay) PMID:23950735
- SPOM_SPBC1289.14: SPBC1289.14delta (deletion, microscopy) PMID:28410370
- nab2: nab2delta (deletion, microscopy) PMID:28410370
- SPOM_SPAC4F10.17: SPAC4F10.17delta (deletion, microscopy) PMID:28410370
- nur1: nur1delta (deletion, microscopy) PMID:28410370
- end4: end4delta (deletion, high throughput nucleotide sequencing assay) PMID:23950735
- csn1: csn1delta (deletion, high throughput nucleotide sequencing assay) PMID:23950735
- tgp1: tgp1delta (deletion, microscopy) PMID:28410370
- gad8: gad8-S527D (amino_acid_mutation, Not assayed or wild type, microscopy) PMID:12805221; gad8-S546A (amino_acid_mutation, Not assayed or wild type, microscopy) PMID:24247430; gad8-S546A (amino_acid_mutation, Not assayed or wild type, microscopy) PMID:28041796; 7 more
- uge1: uge1delta (deletion, microscopy) PMID:28410370; uge1delta (deletion, high throughput nucleotide sequencing assay) PMID:23950735
- sgt2: sgt2delta (deletion, microscopy) PMID:28410370
- SPOM_SPCC417.09C: sdr1delta (deletion, high throughput nucleotide sequencing assay) PMID:23950735
- cid11: cid11delta (deletion, microscopy) PMID:28410370
- atg12: atg12delta (deletion, high throughput nucleotide sequencing assay) PMID:23950735
- utr4: utr4delta (deletion, microscopy) PMID:28410370
- coq10: coq10delta (deletion, high throughput nucleotide sequencing assay) PMID:23950735
- mra1: mra1-3 (amino_acid_mutation, Overexpression, cell growth assay) PMID:9133664; mra1-1 (amino_acid_mutation, Overexpression, cell growth assay) PMID:9133664
- trm13 (tRNA 2'-O-methyltransferase Trm13): trm13delta (deletion, microscopy) PMID:28410370
- abo1: abo1delta (deletion, microscopy) PMID:28410370
- swd22: swd22delta (deletion, microscopy) PMID:28410370; swd22delta (deletion, high throughput nucleotide sequencing assay) PMID:23950735
- ccr4: ccr4delta (deletion, high throughput nucleotide sequencing assay) PMID:23950735
- trm112: trm112delta (deletion, high throughput nucleotide sequencing assay) PMID:23950735
- dni1: dni1-C58S (amino_acid_mutation, Not assayed or wild type, microscopy) PMID:29134248; dni1-C68S (amino_acid_mutation, Not assayed or wild type, microscopy) PMID:29134248; dni1delta (deletion, microscopy) PMID:28410370; 4 more
- ppn1: ppn1delta (deletion, high throughput nucleotide sequencing assay) PMID:23950735
- SPOM_SPAC869.03C: SPAC869.03cdelta (deletion, microscopy) PMID:28410370
- cbs2 (protein kinase activator): cbs2delta (deletion, high throughput nucleotide sequencing assay) PMID:23950735; cbs2delta (deletion, Other) PMID:22375066
- psy2: psy2delta (deletion, microscopy) PMID:28410370
- pik3: pik3delta (deletion, microscopy) PMID:12557273
- pab2 (poly(A)-binding protein Pab2): pab2delta (deletion, sexual sporulation assay) PMID:25375137
- cid12: cid12delta (deletion, high throughput nucleotide sequencing assay) PMID:23950735
- atg17: atg17delta (deletion, high throughput nucleotide sequencing assay) PMID:23950735
- SPOM_SPAPB1E7.08C: SPAPB1E7.08cdelta (deletion, microscopy) PMID:28410370
- ssp1: ssp1delta (deletion, high throughput nucleotide sequencing assay) PMID:23950735; ssp1delta (deletion, Other) PMID:22375066
- ppr7: ppr7delta (deletion, high throughput nucleotide sequencing assay) PMID:23950735
- SPOM_SPAC144.17C: SPAC144.17cdelta (deletion, microscopy) PMID:28410370
- pwi1: pwi1delta (deletion, microscopy) PMID:28410370
- trt1: trt1delta (deletion, high throughput nucleotide sequencing assay) PMID:23950735
- sdo1: sdo1delta (deletion, microscopy) PMID:28410370; sdo1delta (deletion, high throughput nucleotide sequencing assay) PMID:23950735
- aim21: aim21delta (deletion, microscopy) PMID:28410370
- ckb1: ckb1delta (deletion, high throughput nucleotide sequencing assay) PMID:23950735
- coq5: coq5delta (deletion, high throughput nucleotide sequencing assay) PMID:23950735
- atf1: atf1::ura4 (disruption, cell growth assay) PMID:9135083; atf1delta (deletion, microscopy) PMID:8824587; atf1delta (deletion, microscopy) PMID:9450957
- arp5: arp5delta (deletion, high throughput nucleotide sequencing assay) PMID:23950735
- spt20: spt20delta (deletion, high throughput nucleotide sequencing assay) PMID:23950735
- pdi3: pdi3delta (deletion, microscopy) PMID:28410370
- rad15: rad15-P (amino_acid_mutation, Not assayed or wild type, Other) PMID:7254221
- ulp1: ulp1delta (deletion, high throughput nucleotide sequencing assay) PMID:23950735
- rhp7: rhp7delta (deletion, microscopy) PMID:28410370
- tsf1 (translation elongation factor EF-Ts Tsf1): tsf1delta (deletion, high throughput nucleotide sequencing assay) PMID:23950735
- sep1 (DNA-binding forkhead transcription factor Sep1): sep1delta (deletion, high throughput nucleotide sequencing assay) PMID:23950735
- moe1: moe1delta (deletion, high throughput nucleotide sequencing assay) PMID:23950735
- red1: red1delta (deletion, high throughput nucleotide sequencing assay) PMID:23950735; red1delta (deletion, sexual sporulation assay) PMID:25375137; red1delta (deletion, microscopy) PMID:21317872
- fnp1: fnp1delta (deletion, microscopy) PMID:28410370
- coq4: coq4delta (deletion, high throughput nucleotide sequencing assay) PMID:23950735
- mug111: mug111delta (deletion, microscopy) PMID:28410370
- yar1: yar1delta (deletion, microscopy) PMID:28410370
- coq7: coq7delta (deletion, high throughput nucleotide sequencing assay) PMID:23950735
- aps2 (AP-2 adaptor complex subunit Aps2): aps2delta (deletion, microscopy) PMID:28410370
- idp1: idp1delta (deletion, microscopy) PMID:28410370
- ctf1: ctf1delta (deletion, microscopy) PMID:28410370
- cbp1: cbp1delta (deletion, Other) PMID:18354497
- SPOM_SPAC1805.16C (purine nucleoside phosphorylase): SPAC1805.16cdelta (deletion, microscopy) PMID:28410370
- ssp2: ssp2-T189A (amino_acid_mutation, Not assayed or wild type, microscopy) PMID:22375066; ssp2-T189A (amino_acid_mutation, Overexpression, Other) PMID:27604537; ssp2delta (deletion, Other) PMID:22375066; 1 more
- ilv1: ilv1delta (deletion, high throughput nucleotide sequencing assay) PMID:23950735
- SPOM_SPAC26H5.09C: SPAC26H5.09cdelta (deletion, microscopy) PMID:28410370
- taf12: taf12-5DE (amino_acid_mutation, Not assayed or wild type, transcript expression level) PMID:29079657
- ste6: ste6delta (deletion, high throughput nucleotide sequencing assay) PMID:23950735
- ccq1: ccq1delta (deletion, high throughput nucleotide sequencing assay) PMID:23950735
- rip1: rip1delta (deletion, microscopy) PMID:28410370; rip1delta (deletion, high throughput nucleotide sequencing assay) PMID:23950735
- SPOM_SPAC1B3.15C: SPAC1B3.15cdelta (deletion, microscopy) PMID:28410370
- cbm1: cbm1delta (deletion, high throughput nucleotide sequencing assay) PMID:23950735
- hif2: hif2delta (deletion, microscopy) PMID:28410370; hif2delta (deletion, high throughput nucleotide sequencing assay) PMID:23950735
- SPOM_SPCC61.05: SPCC61.05delta (deletion, microscopy) PMID:28410370
- cpc2: cpc2delta (deletion, high throughput nucleotide sequencing assay) PMID:23950735; cpc2delta (deletion, microscopy) PMID:10805744
- nud3: nud3delta (deletion, microscopy) PMID:28410370
- erg2 (C-8 sterol isomerase Erg2): erg2delta (deletion, microscopy) PMID:18310029
- est1: est1delta (deletion, high throughput nucleotide sequencing assay) PMID:23950735
- fkh1 (FKBP-type peptidyl-prolyl cis-trans isomerase Fkh1): fkh1delta (deletion, microscopy) PMID:11335722
- sst1: sst1delta (deletion, microscopy) PMID:28410370
- SPOM_SPAPB1A10.13: SPAPB1A10.13delta (deletion, microscopy) PMID:28410370
- pap1: pap1delta (deletion, microscopy) PMID:28410370
- eme1: eme1delta (deletion, microscopy) PMID:28410370
- mug178: mug178delta (deletion, high throughput nucleotide sequencing assay) PMID:23950735
- mei2: mei2delta (deletion, sexual sporulation assay) PMID:25375137; mei2delta (deletion, microscopy) PMID:24741065
- gcn1 (translation initiation regulator Gcn1): gcn1delta (deletion, microscopy) PMID:28410370
- plc1 (phosphoinositide phospholipase C Plc1): plc1delta (deletion, high throughput nucleotide sequencing assay) PMID:23950735
- pcf1: pcf1delta (deletion, microscopy) PMID:18761674
- lsc1: lsc1delta (deletion, cell growth assay) PMID:20605454
- mre11 (Mre11 nuclease): mre11delta (deletion, high throughput nucleotide sequencing assay) PMID:23950735
- ssz1: ssz1delta (deletion, microscopy) PMID:28410370
- tom7: tom7delta (deletion, microscopy) PMID:28410370
- hrp1: hrp1delta (deletion, high throughput nucleotide sequencing assay) PMID:23950735
- oga1: oga1+ (wild_type, Overexpression, cell growth assay) PMID:23640107
- cox19: cox19delta (deletion, high throughput nucleotide sequencing assay) PMID:23950735
- win1: win1-1 (unknown, Not assayed or wild type, microscopy) PMID:9450957
- gid7: gid7delta (deletion, microscopy) PMID:28410370
- SPOM_SPAC11D3.15 (ATP-hydrolizing 5-oxoprolinase): oxp1delta (deletion, microscopy) PMID:28410370
- brl1: brl1delta (deletion, cell growth assay) PMID:35908934
- iwr1: iwr1delta (deletion, microscopy) PMID:28410370
- dep1 (Rpd3L histone deacetylase complex subunit, Sds3-like family protein Dep1): dep1delta (deletion, microscopy) PMID:28410370
- mam3: mam3delta (deletion, microscopy) PMID:28410370
- pqr1 (ubiquitin-protein ligase E3): pqr1delta (deletion, microscopy) PMID:28410370
- gor2: gor2delta (deletion, microscopy) PMID:28410370
- ccp1: ccp1delta (deletion, microscopy) PMID:28410370
- SPOM_SPAC57A7.05: SPAC57A7.05delta (deletion, microscopy) PMID:28410370
- shy1: shy1delta (deletion, high throughput nucleotide sequencing assay) PMID:23950735
- cti1 (Cut3-interacting exosome subunit Cti1): cti1delta (deletion, high throughput nucleotide sequencing assay) PMID:23950735
- nab3: nab3delta (deletion, microscopy) PMID:28410370
- vps17: vps17delta (deletion, high throughput nucleotide sequencing assay) PMID:23950735
- pdr16: pdr16delta (deletion, microscopy) PMID:28410370
- blt1: blt1delta (deletion, microscopy) PMID:28410370
- SPOM_SPAP27G11.12: hid3delta (deletion, microscopy) PMID:28410370
- lag1: lag1delta (deletion, microscopy) PMID:28410370
- meu10: meu10delta (deletion, high throughput nucleotide sequencing assay) PMID:23950735
- SPOM_SPAC227.17C: rea1delta (deletion, high throughput nucleotide sequencing assay) PMID:23950735
- lsb6: lsb6delta (deletion, microscopy) PMID:28410370
- sip1: sip1delta (deletion, high throughput nucleotide sequencing assay) PMID:23950735
- SPOM_SPCC613.01: SPCC613.01delta (deletion, microscopy) PMID:28410370
- rpa12: rpa12delta (deletion, microscopy) PMID:28410370
- did2: did2delta (deletion, microscopy) PMID:28410370
- rav2: rav2delta (deletion, microscopy) PMID:28410370; rav2delta (deletion, high throughput nucleotide sequencing assay) PMID:23950735
- cph2: cph2delta (deletion, high throughput nucleotide sequencing assay) PMID:23950735
- SPOM_SPBC18H10.05: SPBC18H10.05delta (deletion, microscopy) PMID:28410370
- naa30 (NatC N-acetyltransferase complex catalytic subunit Naa30): naa30delta (deletion, high throughput nucleotide sequencing assay) PMID:23950735
- rhp14: rhp14delta (deletion, microscopy) PMID:28410370
- eif21: eif21delta (deletion, microscopy) PMID:28410370
- ago1: ago1delta (deletion, microscopy) PMID:28410370
- sea2 (SEACAT complex subunit Sea2): sea2delta (deletion, microscopy) PMID:28410370
- clr2: clr2delta (deletion, high throughput nucleotide sequencing assay) PMID:23950735
- erh1: erh1delta (deletion, Other) PMID:26942678
- php5 (CCAAT-binding factor complex histone fold subunit Php5): php5delta (deletion, high throughput nucleotide sequencing assay) PMID:23950735
- atg2402: atg2402delta (deletion, microscopy) PMID:28410370
- SPOM_SPCC663.15C: SPCC663.15cdelta (deletion, microscopy) PMID:28410370
- prr1: prr1delta (deletion, Other) PMID:11129048
- ppb1: ppb1delta (deletion, high throughput nucleotide sequencing assay) PMID:23950735
- arp8 (Ino80 complex subunit Arp8): arp8delta (deletion, microscopy) PMID:28410370
- dak1: dak1delta (deletion, microscopy) PMID:28410370
- cmb1: cmb1delta (deletion, microscopy) PMID:28410370
- lsg1: lsg1delta (deletion, high throughput nucleotide sequencing assay) PMID:23950735; lsg1delta (deletion, cell growth assay) PMID:20605454; lsg1delta (deletion, microscopy) PMID:22144909
- SPOM_SPCPB1C11.02: SPCPB1C11.02delta (deletion, microscopy) PMID:28410370

Further genes annotated to more specific terms (1):
map1
